Carnobacterium divergens: curated Gene Ontology annotations
Source: UniProt-GOA
Evidence codes: IDA direct assay

extracellular region (cellular component, GO:0005576)
- P84962 (Bacteriocin divergicin M35): located in, IDA PMID:15541799

defense response to Gram-positive bacterium (biological process, GO:0050830)
- P84962: involved in, IDA PMID:15541799
